Organism: Homo sapiens
Source: CellMarker 2.0
Tissue: Adipose tissue
Condition: normal

Marker genes (4):
- HLA-B2705: experiment (PMID 32117305)
- pVIPR: experiment (PMID 32117305)
- pLMP2: experiment (PMID 32117305)
- PGR (progesterone receptor): experiment (PMID 32117305)

Cell type: T helper 2(Th2) cell, Adipose tissue
Cell Ontology: CL:0000546
Papers: Conformational Plasticity of HLA-B27 Molecules Correlates Inversely With Efficiency of Negative T Cell Selection. Frontiers in immunology 2020 (PMID 32117305)
